microRNA set: CUGGACU
Species: Rattus norvegicus
Database: miEAA, miRBase Seed family mature

microRNAs (1):
rno-miR-378a-3p
